# Neuron Embryonic Prefrontal Cortex Human

Organism: Homo sapiens
Source: Enrichr library CellMarker 2024
Set type: marker genes of a cell type
Resource: http://bio-bigdata.hrbmu.edu.cn/CellMarker/

Genes (11):
- RBFOX1 (RNA binding fox-1 homolog 1)
- NEUROD2 (neuronal differentiation 2)
- NEUROD1 (neuronal differentiation 1)
- UBA2 (ubiquitin like modifier activating enzyme 2)
- PPP2R2B (protein phosphatase 2 regulatory subunit Bbeta)
- IGFBPL1 (insulin like growth factor binding protein like 1)
- SLA (Src like adaptor)
- CSRP2 (cysteine and glycine rich protein 2)
- PLS3 (plastin 3)
- NEUROD6 (neuronal differentiation 6)
- MAF (MAF bZIP transcription factor)
